Organism: Mus musculus
Source: miEAA, GO Annotations indirect mature

microRNAs (246):
mmu-miR-5098, mmu-miR-466h-3p, mmu-miR-5129-5p, mmu-miR-105, mmu-miR-199a-3p, mmu-miR-200a-3p, mmu-miR-19a-3p, mmu-miR-669f-3p, mmu-miR-1981-5p, mmu-miR-466k, mmu-miR-323-3p, mmu-miR-876-5p, mmu-miR-1943-5p, mmu-miR-374b-5p, mmu-miR-3067-5p, mmu-miR-375-3p, mmu-miR-3091-3p, mmu-miR-34a-5p, mmu-miR-3089-5p, mmu-miR-539-5p, mmu-miR-669c-3p, mmu-miR-205-5p, mmu-miR-195a-5p, mmu-miR-5135, mmu-miR-145a-5p,
mmu-miR-3108-5p, mmu-miR-199a-5p, mmu-miR-3967, mmu-miR-362-5p, mmu-miR-124-3p, mmu-miR-3088-3p, mmu-miR-181d-5p, mmu-miR-1247-5p, mmu-miR-669m-3p, mmu-miR-142a-5p, mmu-miR-212-3p, mmu-miR-5123, mmu-miR-3087-3p, mmu-miR-7b-5p, mmu-miR-3084-3p, mmu-miR-30e-5p, mmu-miR-31-5p, mmu-miR-322-5p, mmu-miR-3473c, mmu-miR-463-3p, mmu-miR-706, mmu-miR-181a-5p, mmu-miR-672-3p, mmu-miR-29a-3p, mmu-miR-369-3p,
mmu-miR-466i-3p, mmu-miR-1188-5p, mmu-miR-190b-5p, mmu-miR-448-5p, mmu-miR-3102-5p, mmu-miR-466d-5p, mmu-miR-297c-5p, mmu-miR-1971, mmu-miR-297a-5p, mmu-miR-136-5p, mmu-miR-511-3p, mmu-miR-15b-5p, mmu-miR-494-3p, mmu-miR-29b-3p, mmu-miR-182-5p, mmu-miR-686, mmu-let-7b-5p, mmu-miR-3966, mmu-miR-134-5p, mmu-miR-338-3p, mmu-miR-452-3p, mmu-miR-124-5p, mmu-miR-694, mmu-miR-19b-3p, mmu-miR-882,
mmu-miR-759, mmu-miR-340-5p, mmu-miR-204-5p, mmu-miR-185-5p, mmu-miR-466d-3p, mmu-miR-539-3p, mmu-miR-3969, mmu-miR-34b-5p, mmu-miR-743a-3p, mmu-miR-466l-5p, mmu-miR-320-3p, mmu-miR-5121, mmu-miR-324-3p, mmu-miR-1839-5p, mmu-miR-466i-5p, mmu-miR-17-5p, mmu-miR-297b-3p, mmu-miR-3074-1-3p, mmu-miR-1192, mmu-miR-410-3p, mmu-miR-216a-5p, mmu-miR-3572-3p, mmu-miR-741-3p, mmu-miR-1907, mmu-miR-379-5p,
mmu-miR-466f-3p, mmu-miR-101a-3p, mmu-miR-541-5p, mmu-miR-466m-3p, mmu-miR-199b-3p, mmu-miR-292a-3p, mmu-miR-327, mmu-miR-544-5p, mmu-miR-297b-5p, mmu-miR-669b-5p, mmu-miR-3110-5p, mmu-miR-466b-3p, mmu-miR-696, mmu-miR-1306-5p, mmu-miR-1955-5p, mmu-miR-350-3p, mmu-miR-339-5p, mmu-miR-342-3p, mmu-miR-467g, mmu-miR-425-5p, mmu-miR-1896, mmu-miR-511-5p, mmu-miR-26b-5p, mmu-miR-875-5p, mmu-miR-2136,
mmu-miR-1199-5p, mmu-miR-466n-3p, mmu-miR-3090-3p, mmu-miR-15a-5p, mmu-miR-497a-5p, mmu-miR-873a-5p, mmu-miR-3085-3p, mmu-miR-3064-5p, mmu-miR-141-3p, mmu-miR-331-3p, mmu-miR-1b-5p, mmu-miR-3065-5p, mmu-miR-181c-5p, mmu-miR-380-5p, mmu-miR-743b-3p, mmu-miR-742-3p, mmu-miR-5119, mmu-miR-206-3p, mmu-miR-3970, mmu-miR-1193-5p, mmu-miR-344f-5p, mmu-miR-692, mmu-miR-101b-3p, mmu-miR-181b-5p, mmu-miR-9-5p,
mmu-miR-21a-5p, mmu-miR-543-3p, mmu-miR-758-3p, mmu-miR-34c-5p, mmu-miR-486b-5p, mmu-miR-149-5p, mmu-miR-1958, mmu-miR-466l-3p, mmu-miR-343, mmu-miR-129-1-3p, mmu-miR-411-5p, mmu-miR-365-3p, mmu-miR-292a-5p, mmu-miR-132-3p, mmu-miR-10b-5p, mmu-miR-211-5p, mmu-miR-216b-5p, mmu-miR-466q, mmu-miR-335-3p, mmu-miR-144-3p, mmu-miR-23a-3p, mmu-miR-377-3p, mmu-miR-96-5p, mmu-miR-362-3p, mmu-miR-129-5p,
mmu-miR-709, mmu-miR-223-3p, mmu-miR-16-5p, mmu-miR-466c-3p, mmu-miR-5125, mmu-miR-495-3p, mmu-miR-467a-5p, mmu-miR-491-5p, mmu-miR-3103-3p, mmu-miR-3470b, mmu-miR-664-3p, mmu-miR-466n-5p, mmu-miR-433-3p, mmu-miR-212-5p, mmu-miR-1195, mmu-miR-329-3p, mmu-miR-3078-5p, mmu-miR-155-5p, mmu-miR-804, mmu-miR-1967, mmu-miR-1906, mmu-miR-452-5p, mmu-miR-466e-3p, mmu-miR-466p-3p, mmu-miR-301b-3p,
mmu-miR-3066-5p, mmu-miR-29c-3p, mmu-miR-669d-5p, mmu-miR-3473a, mmu-miR-3092-3p, mmu-miR-345-3p, mmu-miR-1a-3p, mmu-miR-5127, mmu-miR-874-3p, mmu-miR-22-3p, mmu-miR-1193-3p, mmu-miR-186-5p, mmu-miR-290a-5p, mmu-miR-486a-5p, mmu-miR-290a-3p, mmu-miR-1843a-5p, mmu-miR-24-3p, mmu-miR-296-3p, mmu-miR-218-5p, mmu-miR-467f, mmu-miR-190a-5p, mmu-miR-687, mmu-miR-381-3p, mmu-miR-5101, mmu-miR-344e-3p,
mmu-miR-298-5p, mmu-miR-434-3p, mmu-miR-1946a, mmu-miR-3062-5p, mmu-miR-363-5p, mmu-miR-760-5p, mmu-miR-665-3p, mmu-miR-344d-3p, mmu-miR-466f-5p, mmu-miR-26a-5p, mmu-miR-23b-3p, mmu-miR-150-5p, mmu-miR-582-5p, mmu-miR-466a-3p, mmu-miR-10a-5p, mmu-miR-5116, mmu-miR-129-2-3p, mmu-miR-328-3p, mmu-miR-2861, mmu-miR-466o-3p, mmu-miR-669n

microRNA set: trans-Golgi network (GO:0005802)
